# proline dehydrogenase activity

Organism: Rattus norvegicus
Source: Gene Ontology annotations
Aspect: molecular function
Evidence codes: IBA biological aspect of ancestor; IEA electronic annotation; IMP mutant phenotype; ISO sequence orthology; ISS sequence or structural similarity

Catalysis of the reaction: L-proline + a quinone = (S)-1-pyrroline-5-carboxylate + a quinol + H+.

Genes annotated directly (2):
- Prodh1 (proline dehydrogenase 1): enables, IMP PMID:8373828; IEA; IBA; ISO
- Prodh2 (proline dehydrogenase 2): enables, IEA; ISS; ISO

Identifier: GO:0004657
Synonyms: proline oxidase activity
Parent terms: is a oxidoreductase activity, acting on the CH-NH group of donors, quinone or similar compound as acceptor
